# phosphatidylinositol 3-kinase regulatory subunit binding

Organism: Homo sapiens
Source: Gene Ontology annotations
Aspect: molecular function
Evidence codes: IBA biological aspect of ancestor; IDA direct assay; IEA electronic annotation; IPI physical interaction; ISS sequence or structural similarity

Binding to a regulatory subunit of phosphatidylinositol 3-kinase. The regulatory subunit associates with the catalytic subunit to regulate both its activity and subcellular location.

Genes annotated directly (8):
- PTPN13 (protein tyrosine phosphatase non-receptor type 13): enables, IPI with PIK3R2 PMID:23604317; IBA
- FBXL2 (F-box and leucine rich repeat protein 2): enables, IPI with PIK3R2 PMID:23604317; IPI with PIK3R1 PMID:23604317
- SACK1B (scaffolding CK1 anchoring protein B): enables, IPI with PIK3R1 PMID:23676467
- PIK3AP1 (phosphoinositide-3-kinase adaptor protein 1): enables, ISS; IBA; IEA
- SACK1A (scaffolding CK1 anchoring protein A): enables, IDA PMID:22886303
- NLRC3 (NLR family CARD domain containing 3): enables, ISS
- DAB2IP (DAB2 interacting protein): enables, IDA PMID:19903888
- FOXM1 (forkhead box M1): enables, IPI with PIK3R1 PMID:32606397

Genes annotated directly: enables, IEA (4):
PIK3R1 CD2AP PIK3R2 CBL

Identifier: GO:0036312
Synonyms: PI3K regulatory subunit binding
Parent terms: is a phosphatidylinositol 3-kinase binding
